Organism: Homo sapiens
Source: DGIdb

Targets (20):
- ALDH1A1 (aldehyde dehydrogenase 1 family member A1): DTC
- HBB (hemoglobin subunit beta): DTC
- USP1 (ubiquitin specific peptidase 1): DTC
- HTT (huntingtin): DTC
- AR (androgen receptor): DTC
- RORC (RAR related orphan receptor C): DTC
- NFE2L2 (NFE2 like bZIP transcription factor 2): DTC
- KCNH2 (potassium voltage-gated channel subfamily H member 2): DTC
- TDP1 (tyrosyl-DNA phosphodiesterase 1): DTC
- ALOX15 (arachidonate 15-lipoxygenase): DTC
- HSD17B10 (hydroxysteroid 17-beta dehydrogenase 10): DTC
- HPGD (15-hydroxyprostaglandin dehydrogenase): DTC
- VDR (vitamin D receptor): DTC
- PPARD (peroxisome proliferator activated receptor delta): DTC
- KDM4E (lysine demethylase 4E): DTC
- ALOX15B (arachidonate 15-lipoxygenase type B): DTC
- TP53 (tumor protein p53): DTC
- NR3C1 (nuclear receptor subfamily 3 group C member 1): DTC
- ESR1 (estrogen receptor 1): DTC
- MAPK1 (mitogen-activated protein kinase 1): DTC

Compound: PHENYLMERCURIC ACETATE
